# Alagille syndrome

Organism: Xenopus laevis
Source: Alliance of Genome Resources disease annotations
Evidence codes: IEA electronic annotation

A liver disease that is characterized by an accumulation of bile in the liver resulting from a reducted number of liver small bile ducts.

Associated genes (4):
- jag1.L (jagged 1 L homeolog): implicated via orthology, IEA based on JAG1 (Hsa)
- jag1.S (jagged 1 S homeolog): implicated via orthology, IEA based on JAG1 (Hsa)
- notch2.L (notch 2 L homeolog): implicated via orthology, IEA based on NOTCH2 (Hsa)
- notch2.S (notch 2 S homeolog): implicated via orthology, IEA based on NOTCH2 (Hsa)

Identifier: DOID:9245
Synonyms: AHD; Alagille's syndrome; Alagille-Watson syndrome; ALGS; arteriohepatic dysplasia; Arteriohepatic Dysplasia (AHD)
Parent terms: is a congenital heart disease; is a intrahepatic cholestasis; is a syndrome; is a Multiple Abnormalities
